Organism: Mus musculus
Source: miEAA, GO Annotations indirect mature

microRNAs (52):
- mmu-miR-713
- mmu-miR-3474
- mmu-miR-1981-5p
- mmu-miR-669f-3p
- mmu-miR-105
- mmu-miR-466d-5p
- mmu-miR-295-3p
- mmu-miR-466p-5p
- mmu-miR-329-3p
- mmu-miR-544-5p
- mmu-miR-466e-5p
- mmu-miR-362-3p
- mmu-miR-466a-5p
- mmu-miR-302a-3p
- mmu-miR-5127
- mmu-miR-291a-3p
- mmu-miR-717
- mmu-miR-1971
- mmu-miR-5101
- mmu-miR-138-5p
- mmu-miR-1198-5p
- mmu-miR-3473d
- mmu-miR-466k
- mmu-miR-511-3p
- mmu-miR-3473c
- mmu-miR-5125
- mmu-miR-302b-3p
- mmu-miR-3110-5p
- mmu-miR-150-5p
- mmu-miR-1187
- mmu-miR-302d-3p
- mmu-miR-674-5p
- mmu-miR-467f
- mmu-miR-466i-3p
- mmu-miR-466l-5p
- mmu-miR-669b-5p
- mmu-miR-223-3p
- mmu-miR-3113-5p
- mmu-miR-294-3p
- mmu-miR-3097-3p
- mmu-miR-124-3p
- mmu-miR-1194
- mmu-miR-136-5p
- mmu-miR-34b-5p
- mmu-miR-466f-3p
- mmu-miR-466i-5p
- mmu-miR-509-5p
- mmu-miR-692
- mmu-miR-15a-5p
- mmu-miR-17-5p
- mmu-miR-340-5p
- mmu-miR-3961

microRNA set: nucleotide-excision repair (GO:0006289)
